divalent inorganic anion homeostasis
Homo sapiens, Harmonizome dataset GO Biological Process Annotations 2015

Any process involved in the maintenance of an internal steady state of divalent inorganic anions within an organism or cell. (Gene Ontology, GO_0072505)

Link: http://amigo.geneontology.org/amigo/term/GO:0072505
Set type: biological process

Genes (12):
ENPP1, FGF23, FGFR4, GCM2, NHERF1, OTC, RNLS, SFRP4, SLC34A1, SLC34A2, SLC34A3, TFAP2B
